Organism: Homo sapiens
Source: miEAA, NPInter precursor

microRNAs (1):
- hsa-mir-150

microRNA set: NONHSAG041748
